positive regulation of respiratory gaseous exchange
Mus musculus, Gene Ontology annotations

Any process that activates or increases the frequency, rate or extent of respiratory gaseous exchange.

Identifier: GO:1903942
Synonyms: up regulation of respiratory gaseous exchange; up-regulation of respiratory gaseous exchange; upregulation of respiratory gaseous exchange
Parent terms: is a regulation of respiratory gaseous exchange; is a positive regulation of multicellular organismal process
Regulates: positively regulates respiratory gaseous exchange by respiratory system
Aspect: biological process
Evidence codes: IDA direct assay; IMP mutant phenotype

Genes annotated directly (4):
- Grp (gastrin releasing peptide): involved in, IDA PMID:26855425
- Grpr (gastrin releasing peptide receptor): involved in, IMP PMID:26855425
- Nmb (neuromedin B): involved in, IDA PMID:26855425
- Nmbr (neuromedin B receptor): involved in, IMP PMID:26855425
